Organism: Homo sapiens
Source: Harmonizome dataset GO Biological Process Annotations 2015
Set type: biological process

Genes (1):
CYP4B1

Set: fluorene metabolic process
The chemical reactions and pathways involving fluorene, a tricyclic polycyclic aromatic hydrocarbon containing a five-membered ring. It is a major component of fossil fuels and their derivatives and is also a by-product of coal-conversion and energy-related industries. It is commonly found in vehicle exhaust emissions, crude oils, motor oils, coal and oil combustion products, waste incineration, and industrial effluents. (Gene Ontology, GO_0018917)
Link: http://amigo.geneontology.org/amigo/term/GO:0018917
